Organism: Mus musculus
Source: Gene Ontology annotations
Aspect: biological process
Evidence codes: IMP mutant phenotype

Genes annotated directly (1):
- Fuz (fuzzy planar cell polarity protein): involved in, IMP (occurs in pharyngeal arch 1; occurs in pharyngeal arch 2) PMID:23806618

GO term: negative regulation of neural crest formation
Any process that decreases the rate, frequency, or extent of neural crest formation. Neural crest formation is the formation of the specialized region of ectoderm between the neural ectoderm (neural plate) and non-neural ectoderm. The neural crest gives rise to the neural crest cells that migrate away from this region as neural tube formation proceeds.
Identifier: GO:0090301
Parent terms: is a negative regulation of epithelial to mesenchymal transition; is a regulation of neural crest formation
Regulates: negatively regulates neural crest formation
